Disease: iron overload, susceptibility to
Species: Homo sapiens
Database: GenCC gene-disease validity submissions
Identifier: MONDO:0859316

Genes (1):
- BMP6 (bone morphogenetic protein 6): limited (autosomal dominant, ClinGen) PMID:18539898 PMID:19252486; moderate (autosomal dominant, PanelApp Australia) PMID:26582087 PMID:32464486
